Organism: Candida tropicalis MYA-3404
Source: Gene Ontology annotations
Aspect: molecular function
Evidence codes: IEA electronic annotation

Genes annotated directly (1):
- CTRG_02606 (pleiotropic drug resistance family ABC transporter): enables, IEA

Further genes annotated to more specific terms (2):
CAN1, MDR1

GO term: azole transmembrane transporter activity
Enables the directed movement of azoles, heterocyclic compound found in many biologically important substances, from one side of a membrane to the other.
Identifier: GO:1901474
Parent terms: is a transmembrane transporter activity
Child terms with annotated genes: L-histidine transmembrane transporter activity (1); fluconazole transmembrane transporter activity (2)
